cystic fibrosis;
Homo sapiens, Harmonizome dataset GAD Gene-Disease Associations

An autosomal recessive disease that is characterized by the buildup of thick, sticky mucus that can damage many organs. (Human Disease Ontology, DOID_1485)

Set type: disease
Association: gene-disease associations curated from genetic association studies
Measurement: genetic association by data aggregation from genome-wide association and other genetic association studies

Genes (9):
- CFTR (CF transmembrane conductance regulator)
- CXCL8 (C-X-C motif chemokine ligand 8)
- IL10 (interleukin 10)
- IL1B (interleukin 1 beta)
- IL1RN (interleukin 1 receptor antagonist)
- IL6 (interleukin 6)
- LTA (lymphotoxin alpha)
- TGFB1 (transforming growth factor beta 1)
- TNF (tumor necrosis factor)
